BABAM1
Homo sapiens, Enrichr library BioPlex 2017

Set type: proteins that physically interact with the named protein or belong to its complex
Resource: http://bioplex.hms.harvard.edu/

Genes (10):
- TNKS (tankyrase)
- ENTREP3 (endosomal transmembrane epsin interactor 3)
- BRCC3 (BRCA1/BRCA2-containing complex subunit 3)
- SHMT2 (serine hydroxymethyltransferase 2)
- DEF6 (DEF6 guanine nucleotide exchange factor)
- BABAM2 (BRISC and BRCA1 A complex member 2)
- TNKS2 (tankyrase 2)
- UIMC1 (ubiquitin interaction motif containing 1)
- ABRAXAS2 (abraxas 2, BRISC complex subunit)
- ABRAXAS1 (abraxas 1, BRCA1 A complex subunit)
